# hypokalemia

Organism: Rattus norvegicus
Source: Rat Genome Database, Mammalian Phenotype annotations

excessively low concentrations of potassium in the circulating blood; may be chronic or due to gastrointestinal and kidney depletion due to infection

Genes whose perturbation gives this phenotype (1):
- Kcnj16 (potassium inwardly-rectifying channel, subfamily J, member 16): PMID:28931751

Identifier: MP:0004119
Synonyms: hypokalaemia; hypopotassaemia; hypopotassemia
Parent terms: is a decreased circulating potassium level
